Disease: Chronic Brain Injury
Species: Homo sapiens
Database: Rat Genome Database disease ontology annotations
Description: Conditions characterized by persistent brain damage or dysfunction as sequelae of cranial trauma. This disorder may result from DIFFUSE AXONAL INJURY; INTRACRANIAL HEMORRHAGES; BRAIN EDEMA; and other conditions. Clinical features may include DEMENTIA; focal neurologic deficits; PERSISTENT VEGETATIVE STATE; AKINETIC MUTISM; or COMA.
Identifier: DOID:9005179
Synonyms: Chronic Brain Injuries
Parent terms: is a Brain Injuries; is a Chronic Brain Damage
Evidence codes: IAGP association of genotype and phenotype; IEP expression pattern

Genes annotated directly (2):
- APOE (apolipoprotein E): susceptibility, IAGP PMID:9214529
- TARDBP (TAR DNA binding protein): IEP PMID:20720505
